Set: autoimmune disease of gastrointestinal tract
Species: Homo sapiens
Database: Harmonizome dataset DISEASES Text-mining Gene-Disease Association Evidence Scores
Description: A hypersensitivity reaction type II disease that is the abnormal functioning of the immune system that causes your immune system to produce antibodies or T cells against cells and/or tissues in the gastrointestinal tract. (Human Disease Ontology, DOID_0060031)
Set type: disease
Association: gene-disease associations from automated text-mining of biomedical literature
Measurement: association by text-mining

Genes (418):
CD79A, TGM2, SEPSECS, HLA-C, HLA-DQA1, HLA-DRB1, MYO9B, ENAM, CYP2D6, LCT, CD4, CYP2D7, ASGR2, ASGR1, CTLA4, ALPG, ALPP, ALPL, HLA-DQA2, FTCD, IL18RAP, GOT1, MICA, GOT2, TAGAP,
SH2B3, PREP, HLA-DQB1, HLA-DQB3, FOXP3, ALB, HLA-DPB1, IL15, AIRE, ITGAE, HLA-A, HLA-DRB4, GAD2, ACTA1, F2, RGS1, REXO1L1P, GGT1, SP100, CSN1S1, LPP, TPMT, KLRK1, WDR11, BLTP1,
NCAM1, ADAD1, TGM1, TNF, TJP1, GZMB, FTL, FTH1, TRAC, TGFB1, BCKDHB, TPO, PTH, INS, TIA1, PARD3, SI, PTPN3, CCK, B3GAT2, CYP1A2, TRBV9, AHSA2P, KLRD1, C4A,
GGT2P, CD7, IL10, TGM6, FASLG, IL21, TBX21, CBLIF, IFNA1, PTPN22, DLAT, GAST, CELA1, CALR, MLN, CELA3B, THEMIS, ALPI, LTF, IL2RA, LALBA, HLA-B, TMPRSS15, DDX59, TG,
SSUH2, DGAT2L6, TFRC, OCLN, CLEC16A, IFNG, CENPB, CLTC, PTPN12, GIP, ZNF347, CCR9, PTPRD, TLR4, CLDN2, IL2, ICAM1, LAP3, CD86, MICB, LAD1, NUP50, IL1B, NUP50P1, IGHV1-2,
RAET1G, CD80, IL4, KLC3, SOX13, PDCD1LG2, PUS10, TGM3, CD83, UBE2L3, PDCD1, TREH, HLA-E, CYP2C9, PRF1, TF, SPINK4, A1BG, MPO, ANPEP, OLIG3, FRMD4B, SST, IGHA1, ATP12A,
ATP4A, KIR2DL2, CSAG1, B3GAT1, TNFAIP3, IL17A, CYP2A6, GGT7, CD3G, BACH2, GSTA3, RORC, GSTA2, GSTA4, PTPN11, GHRL, GSTA1, KRT8, KLRB1, CTSG, GBGT1, IL18R1, KLRC2, SH2B2, LYZ,
CYP2B6, HLA-DRB5, SLC35A2, IGF1, HSPD1, RABL2B, RABL2A, MADCAM1, HFE, ZBTB2, DEFB1, EEF1AKMT3, NUDT10, HMGB2, NELFCD, IL18, TNFSF13B, CD38, CD226, CABIN1, DDC, ZMIZ1, CCR6, CCR3, CHM,
NGLY1, CD69, ELMO1, CLDN3, RNASE3, SYMPK, APPL1, LEP, KLHL12, NKX2-3, CA2, PBX3, TNFRSF21, CYP21A2, IRF1, TBX1, CXCR3, ARL6IP5, TNFRSF14, HIBCH, PYY, TLR2, FN1, IL23R, CD8A,
CTSW, CD44, GLS, SLC5A8, IL7R, PTPN2, TBC1D7, HLA-DMA, AFP, BTBD7, CLDN4, BGLAP, CXCL10, CD5, IMPDH2, CP, OR10A4, KRT37, BSG, TLR3, SPPL2A, ENO1, IL12RB1, HSPG2, DPP4,
INSM2, CAPZB, PGPEP1, IFIH1, STAT4, REL, ACD, CD1D, PRTN3, IL12RB2, F3, IL6, MAP1LC3A, DERL3, REG3A, C1QTNF6, CYP20A1, SERPINA1, UGT1A10, IL17RE, UGT1A4, LILRA3, CD68, PPY, TNFRSF1B,
PRSS16, SNRNP70, PRSS3, CXCL11, NTS, KLHL7, BTLA, PPP2R3A, CYP4F2, LHFPL6, ANKRD55, UGT1A7, CRP, UGT1A9, ICOSLG, MPHOSPH9, RPS20, APOH, NDUFA5, ATG16L1, GZMA, GGT6, CRTAM, GNA13, ABR,
KMT5B, GGTLC1, CD1C, VTCN1, F5, TSPAN31, MMP1, IRF4, TNFRSF11B, SLC7A6, A2M, MMP3, BRD1, USP8, GLI1, CCL25, KIR3DL3, CYP3A4, CIITA, CYP2E1, SMARCD3, MUC15, GLS2, MTHFR, CD3E,
IL1A, CCL22, UBASH3A, STAT1, NOD2, TJP3, SLC11A2, TRIM21, BHMT2, TSFM, MBL2, OGDH, SHANK3, PEX3, CAND1, PGAM1, UGT2B7, CIC, CARD10, TICAM1, VSIG4, MAGEE1, SP140, NDUFS7, ASPH,
PHGDH, NFKBIL1, PPIG, RUVBL1, OPTN, NR3C1, ACTN1, RELT, CTPS1, BTD, RUVBL2, HNRNPA2B1, ANTXR2, RO60, ITGAM, CCL20, FAH, HMGB1, GPT2, PCK2, GGT5, PPP2R5C, NLRP1, UGT1A6, NR1H4,
IFNA2, RPL19, CGN, GNG8, HBE1, ABCE1, MIR192, HACE1, HLA-G, IL27, MANEAL, SLC6A4, IFNB1, CMA1, NFASC, PPP6C, COG6, GDF6, GSTT1, SZRD1, MS4A2, GGH, NDUFB9, KRT7, CD52,
CYP4F3, RETN, MARVELD2, IRGM, UGT1A3, CD3D, DHX15, SDC4, COL1A2, POR, TSPO, CD163, PTPRK, CCL14, BPI, MMP12, NUP153, IGFBP3
